Set: Interdigitating Dendritic Cells - Spleen
Species: Homo sapiens
Database: Enrichr library HuBMAP ASCTplusB augmented 2022
Set type: marker genes of a cell type
Resource: https://hubmapconsortium.github.io/ccf-asct-reporter/

Genes (104):
ACTG1, ADO, AGPS, AHNAK, ANKRD40, ANXA2, AP2S1, ARRB2, B4GALT5, BMPR2, CANT1, CAPN2, CAST, CBX6, CD1A, CD68, CDC42, CDC42SE1, CEBPG, CLIP1, CPM, CPOX, CREBL2, CTDNEP1, CTNNB1,
CTSB, CTSZ, CXCL16, DPYD, DUSP16, EHD4, FAR1, FARP2, FBXO30, FGD2, FKBP1A, FLOT1, FMNL1, FOSL2, GNG2, GOLPH3, HK1, HMOX1, IDS, IFI30, IGSF6, IL4R, ILRUN, INPPL1, IQGAP2,
ITGAV, KDELR1, KHNYN, KIAA0232, KIF3B, KSR1, LAPTM5, MAP2K1, MMGT1, MTMR6, MYL6, NBPF19, NFKB1, NUDT16, PABIR2, PABPC1, PATL1, PCBP1, PFN1, PILRA, PPTC7, PRDM2, PRKACA, PRKAR2A, RAB35,
RBMS1, RFTN1, ROCK1, RRBP1, S100B, SAP30L, SH2B3, SIRPB1, SKIL, SLC35E1, SLK, SMC5, SNTB1, SPAST, SYNE3, TAB2, TAB3, TAF5L, TATDN2, TBC1D14, TGFBR2, THEMIS2, TMSB10, TNFRSF1B, TP53BP2,
USP31, VEGFA, VIM, VPS37C
